Organism: Homo sapiens
Source: Harmonizome dataset Allen Brain Atlas Adult Human Brain Tissue Gene Expression Profiles
Set type: tissue
Association: gene-tissue associations by differential expression of gene across tissues
Measurement: gene expression by microarray

High expression (261):
COX6B2, GALR2, PBX3, F13A1, IRX4, H3C7, SPRR2G, RPL35, IRX6, DBH, SEMA5A, RPS28, CT45A1, CD83, KLHL1, LMX1B, OR1D2, H3C4, PCDH18, SLC27A5, MGC24103, MYL11, EBF3, MT1L, EGFL6,
RPL38, GALR1, H3C10, DLK1, FTO, PMS2P1, NPB, CCDC91, CALCB, PFDN5, SCN7A, MT1E, RND2, HTR2C, DNAJA4, MT1X, TOMM20, GNAS, TDRD5, TCHH, SLC22A3, MT1G, MT1B, GPR17, PEX19,
SNRPD2, SDC2, PFDN2, ITGAX, COX16, PROC, ITPRID1, KLRC3, GMFG, UBA52, RAET1K, HNF1A, PRY2, SELENOM, LRG1, ACTA1, SPMIP5, GNG4, RAB3B, LOC390705, AMIGO2, RPL37, CACNA2D1, H4C16, P2RY12,
IL27, DPY30, FZD2, ITGAM, ADCYAP1, SNRPD1, CALCR, TPH2, PRSS36, AK9, H3C2, LGALS7, MTMR11, SSBP2, SLC17A8, IKZF1, EN1, KRTAP5-1, CIMIP7, PLPP4, MSRB2, CWC15, TFEC, SLC6A4, CEACAM4,
CALCA, MT1A, TNFRSF13C, RUNX1, SCG2, PDGFRA, SNRPD3, OR8B8, MAB21L2, DCN, HSPBAP1, LOC100129434, NDUFAF2, LOC100289350, WDR27, GABRR3, PCDH15, SBDSP1, SPNS3, LETR1, LINC02914, LPCAT2, TUBB8, MINAR2, RNF180,
DNAH14, SLC38A6, FMO3, RPRM, VEGFB, PTPMT1, TCEAL1, NOS1, CD84, DTD1, ZNF449, CCR3, FGF10, SAMSN1, CLIC6, PRDX6, UGDH, HSFY1, CHST9, MRPL20, SCARA3, RPS16, TMA7, HCLS1, PPID,
CRABP1, ADCY7, LORICRIN, OR13C5, TLE6, NEIL2, PLCE1, CTTNBP2NL, RBMY1A1, PGRMC2, ADORA3, ISYNA1, DCANP1, MYF6, FNDC9, SERPINE2, ATOX1, MARF1, CD6, MASTL, GLRA2, CBX5, SLC35G5, FAM3B, SPPL2C,
TNNI2, CAPN12, MAPT-AS1, SELPLG, PDGFA, PSMD10, LINC01588, CELA2A, ADIRF, MUC3B, NDUFB7, ACOT12, MT2A, CD27, ZNF483, RGS18, FMO2, C15orf62, MUC3A, AMACR, SLC4A9, OMA1, ZNF280B, PEBP4, KRABD4,
CASS4, ATE1, NCAPG, CCDC90B, COCH, RPS29, NIPSNAP3B, CST2, LAPTM4A, GABRQ, NPPB, CBX1, MAP2, IL22RA2, SIGLEC11, GAB3, VAV1, IL36A, TSPYL4, HORMAD1, CHD6, KCTD7, CT45A6, GHRH, PRR5,
ADAP2, C1QTNF12, ALB, RPL23AP82, SNHG32, OTULINL, FBXL19-AS1, OR4N2, SLC30A10, TPT1, AOAH, LST1, RGS10, CTXN2, TTTY13, LOC400590, PEG3, HLA-DQA1, BPGM, PCNP, PGR, SLC26A11, CALB2, ATP2C2, CX3CR1,
LIN7B, KLK10, ALG13, IKZF5, DYNLRB1, CRNDE, AMIGO3, FAR2P1, G3BP2, MAGEB1, RPS27

Low expression (306):
PDSS2, TRIM68, CCNB2, LY6S-AS1, PDCD11, NCLN, ABCB9, RGP1, RNF6, SLC68A1, COQ8A, SLC35C1, CDK5RAP1, AMIGO1, B3GNT3, ODAD3, DNAJC25, ZNF410, DCAF1, GPS2, MTBP, GBF1, LRRC57, IZUMO4, CLCN7,
COPS7B, AGFG2, COX10, ZBTB11-AS1, IGHMBP2, WRAP53, MTDH, PCDHGB3, DUS2, INTS5, NTN5, DAG1, ARFIP2, SPDYA, ERAL1, LINC00552, PCDHGB8P, ZNF121, COX15, NUP155, CARNMT1, DEDD2, RBM10, GMPPA, GOLGA2P7,
SSR2, ANAPC2, FBXO31, SEC16A, TNFRSF14, RAB3D, PPP2R2D, LRRC20, PLEKHG5, GNL1, MED18, MOB2, TOB2, TENT5B, CLN6, RNF123, USP21, TPCN2, PROSER3, PSMF1, PIGV, DNPEP, ATAD3A, RDH13, CTBP2P5,
ZBTB7C, SUPT6H, SMARCB1, LRRC14, ZNF839, NKIRAS2, CCDC146, TXNRD2, WIPF3, GSK3A, RASD1, FAM193A, LOC728637, SNED1, SDF4, IRF2BP1, HMCN2, ERGIC1, FH, CNNM4, GNL3L, ZNF605, QTGAL, QARS, MARS1,
KLC2, GALNS, HEMK1, DTWD2, ST3GAL3, IMPG1, COPZ1, LOC100287015, MEAK7, FHIP2A, ABHD10, VPS35L, PRR19, GTPBP2, DPP8, ZNF835, NUP214, INPP5J, HDHD5, BCL7B, WDR73, ZNRF3, MSL3B, ESS2, BTRC,
TPX2, SIK2, CCDC22, LOC100130285, MEN1, UBALD1, KLHDC4, UBA1, MORC2, ZFR, YOD1, MAP10, URGCP, KCNK4, MIR600HG, ST3GAL1, RARS2, ZNF526, TNPO3, MIEF2, DCTN1, PRMT8, LINC01521, ZNF598, NDUFA10,
CHD8, GTF3C5, TTTY6B, TSPAN9, MMACHC, AP5B1, RHOT2, LOC728739, NT5M, MAPK12, TADA2B, KCNJ11, NOL10, SIRAL1, HS1BP3, SPATS2, DSCC1, NUFIP1, FOXRED1, SYT7, CNNM1, AMBRA1, METRNL, TMED9, BSDC1,
SRCAP, COA8, RAD54L2, NFKBIL1, TBC1D31, TOGARAM1, ZNF79, PEX14, GGA3, FKBPL, GTF3A, GDPD5, MED27, AP1B1, ZNF629, ARL4D, CEBPA-DT, SYCE2, SLC26A1, INTS11, ASXL2, GUCY2F, PPP5C, QRSL1, PPP1CA,
ZNF346, NCOA1, ATG13, BFAR, VPS37C, TAB1, PRRC2A, DHX35, GON4L, DENND4C, LRRC56, MGC12916, TUBA8, TTTY4B, ZNF875, ZHX3, CLOCK, ZNF287, RPTOR, RRS1, PHF21A, ANKLE2, PCDHB2, ZNF551, TRAPPC8,
GEMIN8P4, SLC6A8, BZW2, CACNG8, KTI12, ZNF559, PDE4DIP, LYRM7, MOSMO, ATP5PF, CLK2P1, CFAP74, TRIM28, YIPF2, ENTR1P2, ZIC5, ATG9A, SPATA2, LMOD3, KHDC3L, FGF5, PDCD2, SLC41A1, URB2, MAPK8IP3,
RNF185, FZD8, NFRKB, MIF4GD, IQCE, COA1, TAPBP, MKRN2, TARBP2, TRMT2A, SNX8, FASTKD2, SEPHS1P1, OR5A2, BRSK1, ZNF101, SSU72L6, MED1, MEX3C, FAM217A, SNAP29, LY6E, AKT2, ADAMTSL3, KIF3B,
CD300LD-AS1, ABHD13, SRRT, DDX49, POLRMT, NDUFA9, NPAS2, ULK3, PHB2, PTDSS2, CBLL1, MAP2K6, NUDT18, CCL27, GAS2L3, SLC25A42, ZBTB18, AARS1, TNFSF13B, CSRNP1, NOC2L, BORCS6, OR4C12, MPDU1, HIRIP3,
UROD, ZNF689, MAP3K12, TSSC4, CDKN2C, UBAP2

Gene list: medial parabrachial nucleus, left
